Transcription factor: ZNF57 (zinc finger protein 57)
Species: Homo sapiens
Database: ChEA3 tissue library, brain
Content: genes co-expressed with the factor in samples of this tissue

Co-expressed genes (300):
RP11-434D2.11, CMB9-14B22.1, RP11-794P6.2, SLAMF9, REXO1L6P, AC084121.17, RP11-126O22.4, CTD-2552B11.3, XRCC6, CLEC1B, RP5-1099C19.2, NOX3, PLS1, RP11-807E13.2, RP11-151G12.2, INTS14, KRTAP13-1, RP11-55J15.2, TRIM26BP, RP11-368M16.6, RP11-149F8.3, RP4-814D15.1, KRTAP13-2, SNRPEP10, RP11-432M8.12,
OR51A3P, XKR3, CTD-3187F8.12, OR5S1P, GSTM2P1, UBTFL1, AL672296.1, U40455.1, OR7E47P, NKAIN1P1, GPR78, ELOA2, POFUT3, ZNF502, ZNF317, OTX1, ZNF441, RANP5, BOLA2P2, COPS8P2, GUCY2C, RPL7, HAUS5, ELOA3BP, ZNF189,
AC013404.1, RP11-109N23.5, RP11-841C19.1, SACK1E, SEC31A, FOXI2, AC066615.1, RPS6P7, RPL29P30, PRR23A, PRR23B, TRGV2, PDLIM1P3, RP11-184J23.2, CNKSR1, KRT18P62, OR2H2, HNRNPA1P71, CRYZL1, RP11-61F5.1, AC008810.1, AL135745.1, OR7E117P, PIK3R6, RP11-578O24.2,
ANKRD13C, RPS17P13, ARFGEF2, IQCF3, EIF6, TUBA5P, RP11-267D19.2, RP11-616K22.1, SPDYE8, RP4-633I8.3, DCAF13P1, RARS1, QRSL1P1, SETP12, MRGPRX4, U2SURP, FARSA, TRPM8, SPDYE15, CTTNBP2NL, RP11-639E23.1, PIWIL3, RP13-488H8.1, LMO7DN, SPDYE9,
AC109631.1, RNF113B, NKX2-1, RPS15AP17, GAPDHP52, SPDYE11, RPL21P28, TDRD1, CNOT9, GLI3, SLC45A2, DYNLT3P1, DAZ1, RP11-777F6.3, RP11-220I1.4, KCTD9P2, RP11-553D4.2, RP11-760D2.7, CDC42SE2, LSM12, PHC1P1, C6orf132, SPA17, TRA2A, LDHC,
GS1-21A4.2, SULT1E1, USP3, FER1L4, QRSL1, DDX47, ARL6IP1P3, ANKRD17, RP11-544A12.5, ZNF605, CASP9, ADRB3, ARID5B, FDPSP5, MSH2, AGO1, RP11-977G19.10, CYP2C44, RP11-349A22.2, GSTO2, RP11-330C7.3, H3P6, TFEC, PA2G4P1, TAS1R1,
ELOBP2, KLK8, COA3, AC004383.3, FBXO48, DDTP1, UNC13D, RAB17, PLAGL1, DLX2, TUBAP4, SPATA1, RP11-792A8.3, AC006335.11, RP3-449O17.1, CIROZ, RP11-111F16.2, CIART, DUOX2, PFDN5, CENPCP1, EIF4EBP3, NSUN4, RP4-800M22.2, SH2D3A,
MSANTD4, XRCC6P2, SLAMF6P1, POTEH, RP11-624D20.1, RAB30, RPS29P6, PLIN1, TRIM33, PHACTR1, CTD-2643K12.1, KIF4A, PPIAL4A, DLX5, ATP8B1, CRACR2A, RP1-91J24.1, CTD-3105H18.4, RP11-83J16.3, LINC02694, PNPLA5, MAPK1IP1L, ECHDC1, AC008074.1, DNAJA2,
SRP9P1, RP1-168P16.3, IQCC, TCAF1P1, ABCC11, RPSAP66, AC002398.9, ZBTB48, CLLU1, GLT8D1, RAB11A, CICP20, KARS1P3, DDAH1, GPX2, RP11-429P3.2, SYT6, RP11-415K20.1, NAT16, FANCD2, INSR, MEAK7, SLC6A20, DNAAF5, EEF1A1P7,
LECT2, STARD5, GAPDHP45, AC004824.1, AC004824.2, CTD-2015B23.2, ZIC2, RP11-551L14.4, TAGLN2P1, MTHFD2P5, TCL1A, TAS2R30, GGT6, TPH2, ZNF350, SOCS2, TRAV13-1, LL22NC03-22A12.9, OR10J1, RP1-223H12.5, KRT74, HIF1A, MMRN2, CCN5, RPS24P18,
GTF2IP20, EHHADH, MMP26, RP11-294O2.1, MBIP, OR7E105P, CIAPIN1P, NAA15, NEDD1, ARL6IP1P2, NME6, TRMT112P3, MYOM3, SUMO2P16, RPL18P13, ERCC3, SAAL1, AC093698.1, CEP95, RP11-38C17.1, OR7E155P, RTP2, AP5S1, CYCSP35, AQR,
CNGA1, CTD-2554C21.1, STMND1, SULT2A1, TMEM184A, EIF1AD, RIOK1, RP11-157L3.11, DPPA2, RP11-9J18.1, IL2RA, FAM27D1, SLC25A45, RPS5P2, PSMB6, DUX4L28, CAPZA1, CHST14, ANKUB1, TUFT1, KLF2P4, KIF22, HSPE1P6, POM121L6P, VSTM1
